Organism: Homo sapiens
Source: DSigDB
Evidence: PubChem bioassay activity

Targets (28):
- AHR (aryl hydrocarbon receptor): AhR Potency (uM) 17.3341 uM
- ATG4B (autophagy related 4B cysteine peptidase)
- BAZ2B (bromodomain adjacent to zinc finger domain 2B): Potency 56.2341 uM
- CRHBP (corticotropin releasing hormone binding protein)
- CRHR2 (corticotropin releasing hormone receptor 2)
- DRD3 (dopamine receptor D3)
- ESR1 (estrogen receptor 1): Potency 39.8107 uM
- FASN (fatty acid synthase): IC50 6.27 uM; IC50 6.52 uM
- FEN1 (flap structure-specific endonuclease 1): Potency 50.1187 uM
- HCRTR1 (hypocretin receptor 1)
- HPGD (15-hydroxyprostaglandin dehydrogenase): Potency 10.0 uM
- HSPB1 (heat shock protein family B (small) member 1)
- IDH1 (isocitrate dehydrogenase (NADP(+)) 1): Potency 25.929 uM
- KAT2A (lysine acetyltransferase 2A): Potency 14.4661 uM; Potency 31.6228 uM
- LYPLA1 (lysophospholipase 1)
- LYPLA2 (lysophospholipase 2)
- MCL1 (MCL1 apoptosis regulator, BCL2 family member)
- NLRP3 (NLR family pyrin domain containing 3)
- NR1H4 (nuclear receptor subfamily 1 group H member 4): Potency 28.1838 uM
- NR2E3 (nuclear receptor subfamily 2 group E member 3)
- NR3C1 (nuclear receptor subfamily 3 group C member 1): Potency 13.8952 uM; Potency 39.8107 uM
- PAFAH1B2 (platelet activating factor acetylhydrolase 1b catalytic subunit 2)
- PLA2G1B (phospholipase A2 group IB)
- PLA2G7 (phospholipase A2 group VII)
- PLK1 (polo like kinase 1): Potency 26.6795 uM
- PPARG (peroxisome proliferator activated receptor gamma)
- PPME1 (protein phosphatase methylesterase 1)
- TSHR (thyroid stimulating hormone receptor)

Compound: PENTABROMOPHENOL
